Warsaw breakage syndrome
Homo sapiens, Orphanet rare diseases and associated genes

A rare genetic multiple congenital anomalies/dysmorphic syndrome characterized by pre- and postnatal growth restriction, microcephaly, mild to severe intellectual disability, sensorineural hearing loss with cochlear abnormalities, and facial dysmorphism (with small and elongated face, bifrontal narrowing, epicanthus, short nose, small nares, dysplastic ears, and short neck). Additional variable features include limb malformations, cardiac anomalies, abnormal skin pigmentation, and recurrent infections, among others.

Identifier: ORPHA:280558
Parent terms: is a Multiple congenital anomalies/dysmorphic syndrome without intellectual disability; is a Polymalformative genetic syndrome with increased risk of developing cancer; is a Genetic multiple congenital anomalies/dysmorphic syndrome without intellectual disability

Associated genes (1):
- DDX11 (DEAD/H-box helicase 11): disease-causing germline mutation(s), PMID:23033317 PMID:20137776
